Disease: Legg-Calve-Perthes disease
Species: Xenopus laevis
Database: Alliance of Genome Resources disease annotations
Description: An osteochondrosis that results in death and fracture located in hip joint.
Identifier: DOID:14415
Synonyms: Calve - Perthes' disease; coxa plana; juvenile osteochond-hip/pelvis; juvenile osteochondrosis of hip and/or pelvis; juvenile osteochondrosis of hip and pelvis; LCP
Parent terms: is a osteochondrosis; is a Femur Head Necrosis
Evidence codes: IEA electronic annotation

Associated genes (2):
- col2a1.L (collagen, type II, alpha 1 L homeolog): implicated via orthology, IEA based on COL2A1 (Hsa)
- col2a1.S (collagen, type II, alpha 1 S homeolog): implicated via orthology, IEA based on COL2A1 (Hsa)
